Organism: Schizosaccharomyces pombe
Source: PomBase single-locus phenotype annotations

Genes whose perturbation gives this phenotype (104):
- ark1 (aurora kinase): ark1-as3 (amino_acid_mutation, Not assayed or wild type, Other) PMID:21712547
- atf1 (Atf-CREB family transcription factor Atf1): atf1delta (deletion, Western blot assay) PMID:31477575
- atg13 (autophagy-associated protein kinase regulatory subunit Atg13): atg13-F538A (amino_acid_mutation, Not assayed or wild type, Western blot assay) PMID:34499159
- byr1 (MAP kinase kinase Byr1): byr1delta (deletion, Western blot assay) PMID:8413241
- byr2 (MAP kinase kinase kinase Byr2): byr2delta (deletion, Western blot assay) PMID:8413241
- caa1 (aspartate aminotransferase): caa1delta (deletion, microscopy) PMID:31641022; caa1-K255R (amino_acid_mutation, Not assayed or wild type, microscopy) PMID:31641022
- cdc11 (SIN component scaffold protein cdc11): cdc11-S7A (amino_acid_mutation, Not assayed or wild type, Western blot assay) PMID:23297348; cdc11-S15A (amino_acid_mutation, Not assayed or wild type, Western blot assay) PMID:23297348; cdc11-S8A (amino_acid_mutation, Not assayed or wild type, Western blot assay) PMID:23297348; 1 more
- cdc12 (cytokinetic formin Cdc12): cdc12-4A (amino_acid_mutation, Not assayed or wild type, Western blot assay) PMID:24115772
- cdc13 (G2/M B-type cyclin Cdc13): cdc13+ (wild_type, Knockdown, Western blot assay) PMID:12093738; cdc13+ (wild_type, Knockdown, Western blot assay) PMID:18059475
- cdc15 (F-BAR domain protein Cdc15): cdc15-31A (amino_acid_mutation, Not assayed or wild type, Electrophoretic mobility shift assay data) PMID:36749320
- cdc18 (MCM loader): cdc18+ (wild_type, Knockdown, Western blot assay) PMID:10766248; cdc18deltaCDK1-6 (amino_acid_mutation, Not assayed or wild type, Western blot assay) PMID:9353247; cdc18deltaCDK1-5 (amino_acid_mutation, Not assayed or wild type, Western blot assay) PMID:9353247
- cdc2 (cyclin-dependent protein kinase Cdk1/Cdc2): cdc2-as (amino_acid_mutation, Not assayed or wild type, Co-immunoprecipitation experiment) PMID:23333317; cdc2-as (amino_acid_mutation, Not assayed or wild type, Western blot assay) PMID:25533340; cdc2-ts (unknown, Not assayed or wild type, Western blot assay) PMID:18059475; 11 more
- cdc22 (ribonucleoside reductase large subunit Cdc22): cdc22-M45 (unknown, Not assayed or wild type, Other) PMID:8319772
- cdc25 (protein tyrosine phosphatase Cdc25): cdc25-9A (amino_acid_mutation, Not assayed or wild type, Enzyme assay data) PMID:15629716
- cdk9 (P-TEFb-associated cyclin-dependent protein kinase Cdk9): cdk9-T212A (amino_acid_mutation, Not assayed or wild type, Enzyme assay data) PMID:16428435
- cdr1 (serine/threonine protein kinase (NIM1 family) Cdr1/Nim1): cdr1delta (deletion, Western blot assay) PMID:29514920; cdr1delta (deletion, gel electrophoresis) PMID:8515818
- cdt1 (DNA replication licensing factor Cdt1): cdt1+ (wild_type, Knockdown, Western blot assay) PMID:10766248
- cgs1 (cAMP-dependent protein kinase regulatory subunit Cgs1): cgs1delta (deletion, gel electrophoresis) PMID:9135083
- cig2 (G1/S-specific B-type cyclin Cig2): cig2delta (deletion, Western blot assay) PMID:18059475
- cka1 (serine/threonine protein kinase Cka1): orb5-19 (unknown, Not assayed or wild type, Western blot assay) PMID:31131414; orb5-19 (unknown, Not assayed or wild type, Western blot assay) PMID:30635402; cka1-372 (amino_acid_mutation, Not assayed or wild type, Western blot assay) PMID:30635402
- ckb1 (CK2 family regulatory subunit Ckb1): ckb1delta (deletion, Western blot assay) PMID:31131414
- cki3 (serine/threonine protein kinase (CK1 family) Cki3): cki3-K44R (amino_acid_mutation, Not assayed or wild type, Western blot assay) PMID:26525038; cki3-SS (amino_acid_mutation, Not assayed or wild type, Western blot assay) PMID:26525038; cki3delta (deletion, Western blot assay) PMID:26525038
- clp1 (Cdc14 family protein phosphatase Clp1): clp1-5A (amino_acid_mutation, Not assayed or wild type, gel electrophoresis) PMID:18951025; clp1-6A-b (amino_acid_mutation, Not assayed or wild type, gel electrophoresis) PMID:18951025; clp1-6A (amino_acid_mutation, Not assayed or wild type, Western blot assay) PMID:16950131
- cmk1 (calcium/calmodulin-dependent protein kinase Cmk1): cmk1delta (deletion, Western blot assay) PMID:25081204
- cpc2 (40S ribosomal protein RACK1): cpc2delta (deletion, Western blot assay) PMID:23671279
- csc1 (FHA domain-containing protein): csc1delta (deletion, gel electrophoresis) PMID:22119525
- ctp1 (CtIP family endonuclease): ctp1-2TA (amino_acid_mutation, Not assayed or wild type, Western blot assay) PMID:19804756; ctp1-3TA (amino_acid_mutation, Not assayed or wild type, Western blot assay) PMID:19804756
- cts1 (CTP synthase Cts1): cts1-hmt6 (unknown, Not assayed or wild type, Western blot assay) PMID:29330317
- cyr1 (adenylate cyclase): cyr1delta (deletion, Western blot assay) PMID:9264466
- dis2 (type 1 serine/threonine-protein phosphatase catalytic subunit Dis2): dis2-T316A (amino_acid_mutation, Not assayed or wild type, gel electrophoresis) PMID:7957097
- dsk1 (SR protein-specific kinase Dsk1): dsk1delta (deletion, Western blot assay) PMID:17362205
- fcp1 (RNA polymerase II CTD phosphatase Fcp1): fcp1+ (wild_type, Overexpression, Western blot assay) PMID:11839823
- gar2 (nucleolin): gar2-S50A (amino_acid_mutation, Not assayed or wild type, Western blot assay) PMID:9211981
- gsk3 (serine/threonine protein kinase Gsk3): gsk3-S335A (amino_acid_mutation, Not assayed or wild type, Western blot assay) PMID:8524294
- gtr1 (Gtr1/RagA G protein Gtr1): gtr1delta (deletion, cell growth assay) PMID:22344254
- hhp2 (serine/threonine protein kinase (CK1 family) Hhp2): hhp2-K41R (amino_acid_mutation, Not assayed or wild type, gel electrophoresis) PMID:41354344; hhp2-S358A (amino_acid_mutation, Not assayed or wild type, gel electrophoresis) PMID:41354344; hhp2-7A (amino_acid_mutation, Not assayed or wild type, microscopy) PMID:41354344; 1 more
- imp2 (F-BAR domain protein Imp2): imp2-17A (amino_acid_mutation, Not assayed or wild type, Western blot assay) PMID:34402513
- isp7 (2-oxoglutarate-Fe(2+) oxygenase superfamily protein): isp7delta (deletion, Western blot assay) PMID:24344203
- klp2 (kinesin-14 family minus-end directed microtubule motor Klp2): klp2-2A (amino_acid_mutation, Not assayed or wild type, Western blot assay) PMID:23087209
- ksg1 (serine/threonine protein kinase Ksg1): ksg1-as (amino_acid_mutation, Not assayed or wild type, high throughput used in manual assertion) PMID:39476757; ksg1-208 (amino_acid_mutation, Not assayed or wild type, Western blot assay) PMID:22976295
- lkh1 (dual-specificity): lkh1delta (deletion, Western blot assay) PMID:20200159
- lrs1 (leucine--tRNA (Leu) ligase Lrs1): lrs1-hmt (unknown, Not assayed or wild type, Western blot assay) PMID:29330317
- maf1 (RNA polymerase III-inhibiting protein Maf1): maf1-4A (amino_acid_mutation, Not assayed or wild type, Western blot assay) PMID:31833215; maf1-S63A (amino_acid_mutation, Not assayed or wild type, Western blot assay) PMID:31833215
- mid1 (anillin-related medial ring protein Mid1): mid1-9A (amino_acid_mutation, Not assayed or wild type, Western blot assay) PMID:30853434; mid1-T517A (amino_acid_mutation, Not assayed or wild type, Enzyme assay data) PMID:21376600
- mip1 (WD repeat-containing protein): mip1-R358A (amino_acid_mutation, Not assayed or wild type, Western blot assay) PMID:34499159; mip1-R504A (amino_acid_mutation, Not assayed or wild type, Western blot assay) PMID:34499159; mip1-Y533A (amino_acid_mutation, Not assayed or wild type, Western blot assay) PMID:34499159
- mis4 (adherin Mis4): mis4-F616S (amino_acid_mutation, Not assayed or wild type, Western blot assay) PMID:29735656; mis4-L1188R (amino_acid_mutation, Not assayed or wild type, Western blot assay) PMID:29735656; mis4-P1035L (amino_acid_mutation, Not assayed or wild type, Western blot assay) PMID:29735656
- mkh1 (MEK kinase (MEKK) Mkh1): mkh1delta (deletion, Western blot assay) PMID:19037094
- mob1 (Sid2-Mob1 kinase complex regulatory subunit Mob1): mob1-R4 (unknown, Not assayed or wild type, Enzyme assay data) PMID:22419817
- mor2 (morphogenesis protein Mor2): mor2-786 (nucleotide_mutation, Not assayed or wild type, Western blot assay) PMID:38442865
- nak1 (PAK-like kinase Nak1): nak1-125 (amino_acid_mutation, Not assayed or wild type, Enzyme assay data) PMID:23649273; orb3-167 (nucleotide_mutation, Not assayed or wild type, microscopy) PMID:19808887
- nbs1 (Mre11 complex BRCT domain subunit Nbs1): nbs1delta (deletion, Western blot assay) PMID:19804756; nbs1-s10 (amino_acid_mutation, Not assayed or wild type, Western blot assay) PMID:19804756
- nrs1 (asparagine--tRNA (Asn) ligase Nrs1): nrs1-hmt1 (unknown, Not assayed or wild type, Western blot assay) PMID:29330317
- pab1 (serine/threonine protein phosphatase PP2A regulatory subunit B-55 Pab1): pab1+ (wild_type, Overexpression, Western blot assay) PMID:28041796
- pat1 (serine/threonine protein kinase Ran1/Pat1): ran1-K47R (amino_acid_mutation, Not assayed or wild type, gel electrophoresis) PMID:3357510
- pck2 (protein kinase C Pck2): pck2delta (deletion, Western blot assay) PMID:20164182; pck2delta (deletion, Western blot assay) PMID:19037094
- pef1 (cyclin-dependent protein kinase Pho85/PhoA-like Pef1): pef1delta (deletion, Electrophoretic mobility shift assay data) PMID:31895039
- pka1 (cAMP-dependent protein kinase catalytic subunit Pka1): pka1delta (deletion, gel electrophoresis) PMID:9135083; pka1delta (deletion, Western blot assay) PMID:9264466
- pmo25 (mo25 family protein Pmo25): pmo25-35 (amino_acid_mutation, Not assayed or wild type, Enzyme assay data) PMID:23649273
- pmp1 (dual-specificity MAP kinase phosphatase Pmp1): pmp1+ (wild_type, Overexpression, Western blot assay) PMID:9427748
- pom1 (DYRK family cell polarity protein kinase Pom1): pom1-6A (amino_acid_mutation, Not assayed or wild type, Enzyme assay data) PMID:21703453; pom1-as (unknown, Not assayed or wild type, Other) PMID:25720772
- ppk32 (serine/threonine protein kinase Ppk32): ppk32+ (wild_type, Overexpression, Western blot assay) PMID:27191590
- prs1 (proline--tRNA (Pro) ligase Prs1): prs1-hmt2 (unknown, Not assayed or wild type, Western blot assay) PMID:29330317
- psk1 (serine/threonine protein kinase S6K family Psk1): psk1-T392A (amino_acid_mutation, Not assayed or wild type, Western blot assay) PMID:22976295; psk1-F4A (amino_acid_mutation, Not assayed or wild type, Western blot assay) PMID:34499159; psk1-D7A (amino_acid_mutation, Not assayed or wild type, Western blot assay) PMID:34499159; 7 more
- psm1 (cohesin subunit Psm1): psm1-G661E (amino_acid_mutation, Not assayed or wild type, Western blot assay) PMID:31072933
- psm3 (cohesin subunit Psm3): psm3-S626P (amino_acid_mutation, Not assayed or wild type, Western blot assay) PMID:31072933; psm3-A634E (amino_acid_mutation, Not assayed or wild type, Western blot assay) PMID:31072933; psm3-G646E (amino_acid_mutation, Not assayed or wild type, Western blot assay) PMID:31072933; 2 more
- pyp2 (protein tyrosine phosphatase Pyp2): pyp2-S234A (amino_acid_mutation, Knockdown, Western blot assay) PMID:23690545; pyp2-T279A (amino_acid_mutation, Knockdown, Western blot assay) PMID:23690545; pyp2+ (wild_type, Overexpression, Western blot assay) PMID:8649397; 1 more
- rad1 (checkpoint clamp complex protein Rad1): rad1delta (deletion, Western blot assay) PMID:10648611
- rad17 (RFC-like checkpoint protein Rad17): rad17delta (deletion, Western blot assay) PMID:10648611
- rad21 (mitotic cohesin complex non-SMC subunit Rad21): rad21-K1 (unknown, Not assayed or wild type, Western blot assay) PMID:11069892; rad21-I67F (amino_acid_mutation, Not assayed or wild type, Western blot assay) PMID:29735656; rad21-45 (amino_acid_mutation, Not assayed or wild type, Western blot assay) PMID:7706319
- rad26 (ATR checkpoint kinase regulatory subunit Rad26): rad26delta (deletion, Western blot assay) PMID:10648611
- rad3 (ATR checkpoint kinase Rad3): rad3-D2249E (amino_acid_mutation, Not assayed or wild type, Western blot assay) PMID:15155581; rad3delta (deletion, Western blot assay) PMID:10648611; rad3delta (deletion, Western blot assay) PMID:17531813
- rad9 (checkpoint clamp complex protein Rad9): rad9delta (deletion, Western blot assay) PMID:10648611; rad9-S423A (amino_acid_mutation, Not assayed or wild type, Western blot assay) PMID:21561865; rad9-S423E (amino_acid_mutation, Not assayed or wild type, Western blot assay) PMID:21561865
- rap1 (telomere-binding protein Rap1): rap1-3PA (amino_acid_mutation, Not assayed or wild type, Western blot assay) PMID:22959349
- rga2 (putative Rho-type GTPase-activating protein Rga2): rga2+ (wild_type, Overexpression, Western blot assay) PMID:18793338
- rga4 (Rho-type GTPase-activating protein Rga4): rga4+ (wild_type, Overexpression, Western blot assay) PMID:20164182
- rgp1 (protein sat1): rgp1delta (deletion, Western blot assay) PMID:24247430; rgp1delta (deletion, Western blot assay) PMID:21035342; sat1-11 (nucleotide_mutation, Not assayed or wild type, Western blot assay) PMID:21035342
- rho2 (Rho family GTPase Rho2): rho2delta (deletion, Western blot assay) PMID:20164182; rho2delta (deletion, Western blot assay) PMID:18793338
- ric1 (Rab-specific(Ryh1/Ypt6) Ric1-Rgp1 guanyl-nucleotide exchange factor subunit Ric1/Sat4): ric1delta (deletion, Western blot assay) PMID:24247430; ric1delta (deletion, Western blot assay) PMID:21035342; sat4-86 (nucleotide_mutation, Not assayed or wild type, Western blot assay) PMID:21035342
- rpc34 (DNA-directed RNA polymerase III complex subunit Rpc34): rpc34-hmt4 (unknown, Not assayed or wild type, Western blot assay) PMID:29330317
- rrn7 (RNA polymerase I general transcription initiation factor subunit Rrn7): rrn7-T67A (amino_acid_mutation, Not assayed or wild type, Western blot assay) PMID:25410910
- rum1 (CDK inhibitor Rum1): rum1-T110A (amino_acid_mutation, Not assayed or wild type, Western blot assay) PMID:23376070
- ryh1 (Rab family GTPase Ryh1): ryh1-T25N (amino_acid_mutation, Not assayed or wild type, Western blot assay) PMID:25590601; ryh1-T25N (amino_acid_mutation, Not assayed or wild type, Western blot assay) PMID:21035342; ryh1delta (deletion, Western blot assay) PMID:24247430; 3 more
- sds22 (serine/threonine protein phosphatase PP1 regulatory subunit Sds22): sds22-140-6 (partial_amino_acid_deletion, Not assayed or wild type, Western blot assay) PMID:15335873
- sfc4 (transcription factor TFIIIC subunit Sfc4): sfc4-hmt5 (unknown, Not assayed or wild type, Western blot assay) PMID:29330317
- shk1 (PAK-like kinase Shk1): pak1-48 (unknown, Not assayed or wild type, microscopy) PMID:19808887; shk1-K415R (amino_acid_mutation, Not assayed or wild type, Western blot assay) PMID:14506270
- sin1 (MAP kinase-interacting protein Sin1): sin1delta (deletion, Western blot assay) PMID:19417002
- sog2 (leucine-rich repeat protein Sog2): sog2-delta1 (partial_amino_acid_deletion, Not assayed or wild type, Enzyme assay data) PMID:23649273
- spk1 (MAP kinase Spk1): spk1-K68R (amino_acid_mutation, Not assayed or wild type, transcript expression level) PMID:15713656
- spp1 (DNA primase catalytic subunit Spp1): spp1-14 (unknown, Not assayed or wild type, Western blot assay) PMID:11160827; spp1-4 (unknown, Not assayed or wild type, Western blot assay) PMID:11160827; spp1-21 (unknown, Not assayed or wild type, Western blot assay) PMID:11160827
- ssp1 (calcium/calmodulin-dependent (CaMKK) protein kinase Ssp1): ssp1delta (deletion, Western blot assay) PMID:24928510; ssp1delta (deletion, Western blot assay) PMID:22375066; ssp1delta (deletion, Western blot assay) PMID:25639242
- ssp2 (AMP-activated serine/threonine-protein kinase catalytic subunit Ssp2): ssp2-T189A (amino_acid_mutation, Not assayed or wild type, Western blot assay) PMID:22375066; ssp2delta (deletion, Western blot assay) PMID:24928510; ssp2delta (deletion, Western blot assay) PMID:25639242
- ste20 (target of rapamycin complex 2 subunit ste20): ste20delta (deletion, Western blot assay) PMID:19417002
- sty1 (mitogen-activated protein kinase Sty1): sty1delta (deletion, Western blot assay) PMID:31477575; sty1delta (deletion, Western blot assay) PMID:18065650
- tad3 (tRNA-specific adenosine deaminase subunit Tad3): tad3-hmt3 (unknown, Not assayed or wild type, Western blot assay) PMID:29330317
- tor1 (TORC2 serine/threonine protein kinase Tor1): tor1-AA (amino_acid_mutation, Not assayed or wild type, Western blot assay) PMID:34686329; tor1delta (deletion, Western blot assay) PMID:38971312; tor1delta (deletion, Western blot assay) PMID:21035342; 2 more
- tor2 (TORC1 serine/threonine protein kinase Tor2): tor2-51 (unknown, Not assayed or wild type, gel electrophoresis) PMID:26152587; tor2-ts6 (amino_acid_mutation, Not assayed or wild type, Western blot assay) PMID:28671615; tor2-ts6 (amino_acid_mutation, Not assayed or wild type, Chromatin immunoprecipitation experiment) PMID:33574613; 5 more
- trs1 (threonine--tRNA (Thr) ligase Trs1): ths1-hmt (unknown, Not assayed or wild type, Western blot assay) PMID:29330317
- vam6 (guanyl-nucleotide exchange factor Vam6): vam6delta (deletion, cell growth assay) PMID:22344254
- wat1 (TOR complex subunit Wat1): pop3-S116A (amino_acid_mutation, Not assayed or wild type, gel electrophoresis) PMID:29699848
- win1 (MAP kinase kinase kinase Win1): win1delta (deletion, Western blot assay) PMID:9693384; win1-1 (unknown, Not assayed or wild type, Western blot assay) PMID:9321395
- wis1 (mitogen-activated protein kinase kinase Wis1): wis1-4 (amino_acid_mutation, Overexpression, Western blot assay) PMID:9321395; wis1delta (deletion, gel electrophoresis) PMID:9135083; wis1-AA (amino_acid_mutation, Overexpression, Western blot assay) PMID:9321395
- wis4 (MAP kinase kinase kinase Wis4): wis4delta (deletion, Western blot assay) PMID:9321395
- ypt3 (Rab11 family GTPase Ypt3): ypt3-i5 (unknown, Not assayed or wild type, Western blot assay) PMID:21035342
- zfs1 (zinc finger protein): zfs1-6A (amino_acid_mutation, Not assayed or wild type, Western blot assay) PMID:29084823

Further genes annotated to more specific terms (67):
- gcn2 (eIF2 alpha kinase Gcn2)
- rad4 (BRCT domain protein Rad4)
- pin1 (peptidyl-prolyl cis-trans isomerase Pin1)
- mak2 (phosphorelay sensor kinase Mak2)
- sid4 (SIN component scaffold protein Sid4)
- set9 (histone lysine H4-K20 methyltransferase Set9)
- tdh1 (glyceraldehyde-3-phosphate dehydrogenase Tdh1)
- bub1 (protein kinase Bub1)
- rfc3 (DNA replication factor C complex subunit Rfc3)
- ptc1 (serine/threonine protein phosphatase PP2C catalytic subunit Ptc1)
- rct1 (RRM-containing cyclophilin Rct1)
- gad8 (serine/threonine protein kinase (AGC family) Gad8)
- moe1 (translation initiation factor eIF3d)
- ckk2 (calcium/calmodulin-dependent (CaMKK) protein kinase kinase Ckk2/Ppk34)
- rgf1 (RhoGEF family guanine nucleotide exchange factor Rgf1)
- myh1 (DNA adenine glycosylase Myh1)
- pyp1 (protein tyrosine phosphatase Pyp1)
- tel1 (ATM checkpoint kinase)
- cbs2 (protein kinase activator)
- lsg1 (Lsk1 complex gamma subunit lsg1)
- cdc20 (DNA polymerase epsilon catalytic subunit Cdc20)
- ent3 (ENTH/VHS domain-containing protein Ent3)
- cdc7 (serine/threonine protein kinase SIN pathway Cdc7)
- rnc1 (RNA-binding protein Rnc1)
- crb2 (DNA repair protein)
- chk1 (protein kinase Chk1)
- mcs6 (transcription factor TFIIH associated cyclin-dependent protein kinase Mcs6)
- pap1 (DNA-binding transcription factor, oxidative stress-responsive Pap1/Caf3)
- mph1 (dual-specificity protein kinase Mph1)
- mus81 (Holliday junction resolvase subunit Mus81)
- lsk1 (P-TEFb-associated cyclin-dependent protein kinase Lsk1)
- mpr1 (histidine-containing response regulator phosphotransferase Mpr1)
- mcs4 (response regulator Mcs4)
- amk2 (serine/threonine protein kinase AMPK (beta) regulatory subunit Amk2)
- mak3 (phosphorelay sensor kinase Mak3)
- cds1 (replication checkpoint kinase cds1)
- spg1 (GTPase Spg1)
- swi1 (replication fork protection complex subunit Swi1)
- swi3 (replication fork protection complex subunit Swi3)
- apm1 (AP-1 complex subunit mu)
- sck2 (serine/threonine protein kinase S6K family Sck2)
- epe1 (Jmjc domain-containing protein Epe1)
- hsk1 (Dbf4(Dfp1)-dependent protein kinase Hsk1)
- tti1 (TTT co-chaperone complex, armadillo-type fold subunit Tti1)
- bch1 (ChAPs family protein)
- tel2 (TTT co-chaperone complex LRR repeat subunit Tel2)
- trx1 (thioredoxin Trx1)
- ptc3 (protein phosphatase PP2C catalytic subunit Ptc3)
- ssb1 (DNA replication factor A subunit Ssb1)
- mcm4 (MCM DNA helicase complex subunit Mcm4)
- nsk1 (Clp1-interacting, microtubule plus-end binding Nsk1)
- mde4 (microtubule-site clamp monopolin complex subunit Mde4)
- pdp1 (PWWP domain protein Pdp1)
- tti2 (protein Tti2)
- tpx1 (thioredoxin peroxidase Tpx1)
- lem2 (LEM domain nuclear inner membrane protein Heh1/Lem2)
- spt5 (DSIF transcription elongation factor complex subunit Spt5)
- cfr1 (CHS5-like protein Cfr1)
- pmh1 (transcription factor TFIIK complex ubiquitin-protein ligase E3 subunit, Pmh1)
- hsp9 (lipid-binding protein Hsp9)
- mre11 (Mre11 nuclease)
- mrc1 (claspin)
- srb10 (mediator complex cyclin-dependent protein kinase subunit Srb10)
- hus1 (checkpoint clamp complex protein Hus1)
- ssb3 (DNA replication factor A subunit Ssb3)
- pmk1 (MAP kinase Pmk1)
- gpd1 (glycerol-3-phosphate dehydrogenase Gpd1)

Phenotype: decreased protein phosphorylation during vegetative growth
A cellular process phenotype observed in the vegetative growth phase of the life cycle in which the phosphorylation of one or more specific proteins, or of specific protein sites, occurs to a lower extent than normal.
Identifier: FYPO:0001838
Synonyms: reduced protein phosphorylation during vegetative growth
Parent terms: is a abnormal protein phosphorylation during vegetative growth; is a decreased protein phosphorylation
Child terms with annotated genes: decreased protein phosphorylation during salt stress (16); decreased protein phosphorylation during cellular response to hydroxyurea (17); decreased protein phosphorylation during cellular response to osmotic stress (12); decreased protein phosphorylation during cellular response to hydrogen peroxide (15); decreased protein phosphorylation during cellular response to ionizing radiation (8); decreased protein phosphorylation during cellular response to DNA damage (8); decreased protein phosphorylation during cellular response to methyl methanesulfonate (5); decreased protein phosphorylation during cellular response to caffeine (1); decreased ribosomal S6 protein phosphorylation during vegetative growth (6); decreased phosphorylation of RNA polymerase II C-terminal domain serine 2 residues during vegetative growth (7); decreased phosphorylation of RNA polymerase II C-terminal domain serine 5 residues during vegetative growth (4); decreased protein phosphorylation during mitotic G2 phase (4); decreased protein phosphorylation during cellular response to heat (7); decreased protein phosphorylation during cellular response to UV (6); decreased protein phosphorylation during mitosis (11); decreased protein phosphorylation during cellular response to camptothecin (4); decreased protein phosphorylation during cellular response to calcium ion (1); decreased protein phosphorylation during cellular response to micafungin (3); decreased protein phosphorylation during cellular response to arsenite ion (2); decreased protein phosphorylation during cellular response to bleomycin (5); decreased protein phosphorylation during cellular response to alkaline pH (1); decreased protein phosphorylation during cellular response to oxidative stress (4); decreased protein phosphorylation during mitotic spindle assembly checkpoint signaling (1)
